# SNB75

Organism: Homo sapiens
Source: Enrichr library DepMap CRISPR GeneDependency CellLines 2023
Set type: genes whose CRISPR knockout reduces the fitness of a cancer cell line
Resource: https://depmap.org/

Genes (233):
CSDE1, MAEA, RRN3, TOR2A, LELP1, GTSF1, LCE1F, RANBP1, OR4N2, CHTOP, HJV, TM2D2, EEF1A1, MARCHF9, OR8A1, EDC4, SGPP1, RPS2, C1QTNF4, EIF5B, WDR73, RPL23A, MIX23, CERS2, UFM1,
CXADR, CFDP1, RHOF, LRRC37A3, CYP27B1, RPL15, INHBE, WAPL, RPL13A, BET1, E2F1, MT1G, LCE2C, WDR70, H3C1, PRUNE1, CD2BP2, H3-3B, SLC35B2, BLTP2, CDC25A, ZFC3H1, UNC50, EPN3, BARD1,
GGT1, RRP36, ANP32E, CTAGE9, EXOC2, RAB7A, FCGR1A, NSRP1, JUN, RDM1, PCNX3, GOLT1B, CCNE1, FAM50A, USP18, RPL6, SETD5, EXTL2, H3C11, NSMCE1, E2F3, WDR26, TCERG1, NPM1, INTS4,
KIAA1143, UBA6, PDCL3, REV3L, TAF1D, GET4, CNN2, AUP1, SCG5, ELMO2, CKS2, EXT1, TXNRD1, CIMAP3, ZEB2, TADA2A, PTGES3, RHOA, CACNB3, USE1, PKN2, MT1X, GLRX5, REST, PTTG1,
RPL36A, SNRNP48, LLPH, OR10A4, DPM1, ITGAV, ALG10B, WASHC3, NUDT17, TIGD1, PIK3CB, RPSA, ZFP36L2, KDM8, ATP5MG, MANF, C1QBP, WWTR1, FAF2, RPL7L1, VPS54, SUMO2, COG2, FOXO3, TWF1,
CNPY2, STIP1, UBE2H, EGR2, NFKBIE, RNASEK, SPAG9, GPAT2, ZC3H13, TULP4, KRT8, TRAPPC13, NUP35, NISCH, CHD8, CTDNEP1, H3-4, SLC39A10, UBC, ALDOC, TSC22D2, TLN1, GPX8, FAM229A, MARCHF5,
SNRPD3, PRAMEF18, INTS10, UBE2V1, ZRANB2, RPL35A, MPHOSPH6, STUB1, HAP1, EXOC8, CNIH1, CYFIP1, UBA5, AMY2A, PRKAR1A, FERMT2, PRDM10, SSBP3, ZNF143, EPOP, PIK3R1, ITGB5, RMND5A, RICTOR, OR4K1,
ATP23, SPRR1B, JTB, UBE2G2, C18ORF21, OR4C46, RPS10, TM2D1, NCKAP1, DCTN1, PIK3CA, BCL9, ANKRD11, SPTSSA, RSAD1, DERL2, GGNBP2, TSGA10IP, WDR59, RAB1A, LARP1, WDR36, RPP25L, RPL21, INTS14,
CLK2, PTK2, PPIAL4G, SMG1, CLCC1, ILK, KRTAP21-1, APH1A, ODR4, GRAP, C17orf58, COG4, HNRNPA1L2, DPM2, SLC25A41, SURF4, XYLT2, ANXA9, COG6, BRAT1, FAHD2A, NAA30, SAMD4B, CAMLG, CIAO2A,
WAC, PAK6, H1-2, FBLIM1, ISG15, TSEN34, VTI1B, LCE3A
